GO term: PCNA-p21 complex
Species: Mus musculus
Database: Gene Ontology annotations
Description: A protein complex that contains the cyclin-dependent protein kinase inhibitor p21WAF1/CIP1 bound to PCNA; formation of the complex inhibits DNA replication.
Identifier: GO:0070557
Parent terms: is a nuclear protein-containing complex
Aspect: cellular component
Evidence codes: IEA electronic annotation; ISO sequence orthology; ISS sequence or structural similarity

Genes annotated directly (2):
- Cdkn1a (cyclin dependent kinase inhibitor 1A): is active in, ISO | part of, ISS; IEA; ISO
- Pcna (proliferating cell nuclear antigen): part of, ISS; IEA; ISO
